alfuzosin
Homo sapiens, DrugCentral

Targets (5):
- ACHE (acetylcholinesterase (Yt blood group)): pIC50 7.75; enzyme
- ADRA1A (adrenoceptor alpha 1A): antagonist; mechanism of action; pKi 8.09; gpcr
- ADRA1B (adrenoceptor alpha 1B): antagonist; mechanism of action; pKi 8.55; gpcr
- ADRA1D (adrenoceptor alpha 1D): antagonist; mechanism of action; pKi 8.44; gpcr
- SLC22A1 (solute carrier family 22 member 1): pIC50 4.83; transporter
